GOBP_REGULATION_OF_SODIUM_ION_TRANSMEMBRANE_TRANSPORTER_ACTIVITY
Homo sapiens, MSigDB 2026.2.Hs, GO biological process

regulation of sodium ion transmembrane transporter activity

Exact source: GO:2000649

Members (8):
WNK3 ACTN4 TESC FGF12 WNK2 FGF13 CHP1 SCN1B
